T cell, Lymphoid tissue, Melanoma
Homo sapiens, CellMarker 2.0

Cell Ontology: CL:0000084
Papers: Spatial transcriptomics at subspot resolution with BayesSpace. Nature biotechnology 2021 (PMID 34083791)
Tissue: Lymphoid tissue
Condition: Melanoma

Marker genes (5):
- CD2 (CD2 molecule): experiment (PMID 34083791)
- CD3D (CD3 delta subunit of T-cell receptor complex): experiment (PMID 34083791)
- CD3E (CD3 epsilon subunit of T-cell receptor complex): experiment (PMID 34083791)
- CD3G (CD3 gamma subunit of T-cell receptor complex): experiment (PMID 34083791)
- CD7 (CD7 molecule): experiment (PMID 34083791)
